# VASP

Organism: Homo sapiens
Source: miEAA, NPInter mature

microRNAs (64):
- hsa-miR-1-3p
- hsa-miR-106a-3p
- hsa-miR-106b-3p
- hsa-miR-1207-3p
- hsa-miR-1226-3p
- hsa-miR-124-3p
- hsa-miR-1256
- hsa-miR-1257
- hsa-miR-1292-5p
- hsa-miR-1297
- hsa-miR-1323
- hsa-miR-147b-3p
- hsa-miR-149-3p
- hsa-miR-150-3p
- hsa-miR-17-3p
- hsa-miR-1827
- hsa-miR-188-3p
- hsa-miR-1914-3p
- hsa-miR-193a-3p
- hsa-miR-204-5p
- hsa-miR-206
- hsa-miR-20a-3p
- hsa-miR-20b-3p
- hsa-miR-211-5p
- hsa-miR-2116-3p
- hsa-miR-26a-2-3p
- hsa-miR-26b-3p
- hsa-miR-302a-3p
- hsa-miR-3116
- hsa-miR-3145-3p
- hsa-miR-3153
- hsa-miR-3157-5p
- hsa-miR-3175
- hsa-miR-361-3p
- hsa-miR-373-3p
- hsa-miR-4287
- hsa-miR-4290
- hsa-miR-454-3p
- hsa-miR-497-3p
- hsa-miR-506-3p
- hsa-miR-513a-3p
- hsa-miR-519d-3p
- hsa-miR-520g-3p
- hsa-miR-520h
- hsa-miR-526b-3p
- hsa-miR-542-3p
- hsa-miR-548a-3p
- hsa-miR-548c-3p
- hsa-miR-548d-3p
- hsa-miR-548o-3p
- hsa-miR-548t-5p
- hsa-miR-548x-3p
- hsa-miR-551b-3p
- hsa-miR-586
- hsa-miR-613
- hsa-miR-616-3p
- hsa-miR-623
- hsa-miR-624-3p
- hsa-miR-629-3p
- hsa-miR-642a-5p
- hsa-miR-650
- hsa-miR-877-3p
- hsa-miR-93-3p
- hsa-miR-940
